Kinase: FLT1 (fms related receptor tyrosine kinase 1)
Species: Homo sapiens
Database: KEA3, mentha library
Content: binding partners from mentha

Interacting proteins (35):
ANXA2, CBL, CIP2A, CRK, CRKL, CTNNB1, EEA1, HCK, KDR, LDLR, LGALS1, MTCL2, NEDD4, NRP1, PGF, PIK3R1, PKM, PLCG1, PTK2, PTPN11, PTPRB, PTPRJ, ROBO4, S100A9, SCARB1,
SCGB2A2, SERPINB12, SHC1, SHC2, SRPK1, TMC4, TMCO4, TMEM245, VEGFA, VEGFB
